Phenotype: decreased cell population growth during glucose starvation (part 2 of 2)
Species: Schizosaccharomyces pombe
Database: PomBase single-locus phenotype annotations
Description: A cell growth phenotype in which cell population growth is decreased relative to normal under conditions of glucose starvation.
Identifier: FYPO:0003743
Synonyms: decreased cell population growth during glucose depletion; decreased cell population growth during glucose deprivation; decreased cell population growth in response to glucose starvation
Parent terms: is a decreased vegetative cell population growth

Genes whose perturbation gives this phenotype, continued:
- nca2: nca2delta (deletion, cell growth assay) PMID:37787768
- nde1: nde1delta (deletion, cell growth assay) PMID:37787768
- ndi1: ndi1delta (deletion, cell growth assay) PMID:37787768
- new14: new14delta (deletion, cell growth assay) PMID:37787768
- nif1: nif1delta (deletion, cell growth assay) PMID:37787768
- nop12: nop12delta (deletion, cell growth assay) PMID:37787768
- nop16: nop16delta (deletion, cell growth assay) PMID:37787768
- nop52: nop52delta (deletion, cell growth assay) PMID:37787768
- not11: not11delta (deletion, cell growth assay) PMID:37787768
- nrm1: nrm1delta (deletion, cell growth assay) PMID:37787768
- nse5 (Smc5-6 complex non-SMC subunit Nse5): nse5delta (deletion, cell growth assay) PMID:37787768
- nvj2: nvj2delta (deletion, cell growth assay) PMID:37787768
- oca3: oca3delta (deletion, cell growth assay) PMID:37787768
- omh3: omh3delta (deletion, cell growth assay) PMID:37787768
- oms1: oms1delta (deletion, cell growth assay) PMID:37787768
- pabp: pabpdelta (deletion, cell growth assay) PMID:37787768
- paf1: paf1delta (deletion, cell growth assay) PMID:37787768
- pcc1: pcc1delta (deletion, cell growth assay) PMID:37787768
- pdc2: pdc2delta (deletion, cell growth assay) PMID:37787768
- pds5: pds5delta (deletion, cell growth assay) PMID:37787768
- pdt1: pdt1delta (deletion, cell growth assay) PMID:37787768
- pet801: pet801delta (deletion, cell growth assay) PMID:37787768
- pex1: pex1delta (deletion, cell growth assay) PMID:37787768
- pgp1: pgp1delta (deletion, cell growth assay) PMID:37787768
- phb1: phb1delta (deletion, cell growth assay) PMID:37787768
- pho841: pho841delta (deletion, cell growth assay) PMID:37787768
- pik3: pik3delta (deletion, cell growth assay) PMID:37787768
- pin1: pin1delta (deletion, cell growth assay) PMID:37787768
- plb1: plb1delta (deletion, cell growth assay) PMID:37787768
- pld1: pld1delta (deletion, cell growth assay) PMID:37787768
- pmc3: pmc3delta (deletion, cell growth assay) PMID:37787768
- pmk1: pmk1delta (deletion, cell growth assay) PMID:37787768
- pmt3: pmt3delta (deletion, cell growth assay) PMID:37787768
- png1: png1delta (deletion, cell growth assay) PMID:37787768
- png2: png2delta (deletion, cell growth assay) PMID:37787768
- pof12: pof12delta (deletion, cell growth assay) PMID:37787768
- pof3: pof3delta (deletion, cell growth assay) PMID:37787768
- pog1: pog1delta (deletion, cell growth assay) PMID:37787768
- pos5: pos5delta (deletion, cell growth assay) PMID:37787768
- poz1: poz1delta (deletion, cell growth assay) PMID:37787768
- ppk14: ppk14delta (deletion, cell growth assay) PMID:37787768
- ppk32: ppk32delta (deletion, cell growth assay) PMID:37787768
- ppm1: ppm1delta (deletion, cell growth assay) PMID:37787768
- ppr1: ppr1delta (deletion, cell growth assay) PMID:37787768
- ppr10: ppr10delta (deletion, cell growth assay) PMID:37787768
- ppr2: ppr2delta (deletion, cell growth assay) PMID:37787768
- ppr3: ppr3-506 (partial_amino_acid_deletion, Not assayed or wild type, cell growth assay) PMID:33823662; ppr3-664 (partial_amino_acid_deletion, Not assayed or wild type, cell growth assay) PMID:33823662
- ppr5: ppr5delta (deletion, cell growth assay) PMID:37787768
- ppr7: ppr7delta (deletion, cell growth assay) PMID:37787768
- pre6: pre6delta (deletion, cell growth assay) PMID:37787768
- pre9: pre9delta (deletion, cell growth assay) PMID:37787768
- pro2: pro2delta (deletion, cell growth assay) PMID:37787768
- prt1: prt1delta (deletion, cell growth assay) PMID:37787768
- psg1 (protein psg1): psg1delta (deletion, cell growth assay) PMID:37787768
- pso2: pso2delta (deletion, cell growth assay) PMID:37787768
- pth3: pth3delta (deletion, cell growth assay) PMID:37787768
- pub1: pub1delta (deletion, cell growth assay) PMID:37787768
- puf1: puf1delta (deletion, cell growth assay) PMID:37787768
- puf5: puf5delta (deletion, cell growth assay) PMID:37787768
- pus2: pus2delta (deletion, cell growth assay) PMID:37787768
- pus9: pus9delta (deletion, cell growth assay) PMID:37787768
- pvg2: pvg2delta (deletion, cell growth assay) PMID:37787768
- pvg3: pvg3delta (deletion, cell growth assay) PMID:37787768
- pvg5: pvg5delta (deletion, cell growth assay) PMID:37787768
- qcr2: qcr2delta (deletion, cell growth assay) PMID:37787768
- qcr6: qcr6delta (deletion, cell growth assay) PMID:37787768
- qcr8: qcr8delta (deletion, cell growth assay) PMID:37787768
- qcr9: qcr9delta (deletion, cell growth assay) PMID:37787768
- rad1: rad1delta (deletion, cell growth assay) PMID:24815688
- rad26: rad26delta (deletion, cell growth assay) PMID:24815688
- rad50: rad50delta (deletion, cell growth assay) PMID:37787768
- rad51: rad51delta (deletion, cell growth assay) PMID:37787768
- rad57: rad57delta (deletion, cell growth assay) PMID:37787768
- rav1: rav1delta (deletion, cell growth assay) PMID:37787768
- rbd1: rbd1delta (deletion, cell growth assay) PMID:37787768
- rbd2: rbd2delta (deletion, cell growth assay) PMID:37787768
- rbd3: rbd3delta (deletion, cell growth assay) PMID:37787768
- rdl2: rdl2delta (deletion, cell growth assay) PMID:37787768
- reb1: reb1delta (deletion, cell growth assay) PMID:37787768
- rec14: rec14delta (deletion, cell growth assay) PMID:37787768
- rec27: rec27delta (deletion, cell growth assay) PMID:37787768
- rep2: rep2delta (deletion, cell growth assay) PMID:37787768
- rex3: rex3delta (deletion, cell growth assay) PMID:37787768
- rga2: rga2delta (deletion, cell growth assay) PMID:37787768
- rga7: rga7delta (deletion, cell growth assay) PMID:37787768
- rgp1: rgp1delta (deletion, cell growth assay) PMID:37787768
- rho2: rho2delta (deletion, cell growth assay) PMID:37787768
- ric1: ric1delta (deletion, cell growth assay) PMID:37787768
- rik1: rik1delta (deletion, cell growth assay) PMID:37787768
- rkr1: rkr1delta (deletion, cell growth assay) PMID:37787768
- rlc1: rlc1delta (deletion, cell growth assay) PMID:37787768
- rnc1: rnc1delta (deletion, cell growth assay) PMID:37787768
- rok1: rok1delta (deletion, cell growth assay) PMID:37787768
- rpl102: rpl102delta (deletion, cell growth assay) PMID:37787768
- rpl1101: rpl1101delta (deletion, cell growth assay) PMID:37787768
- rpl1102: rpl1102delta (deletion, cell growth assay) PMID:37787768
- rpl1702: rpl1702delta (deletion, cell growth assay) PMID:37787768
- rpl3802: rpl3802delta (deletion, cell growth assay) PMID:37787768
- rpl4302: rpl4302delta (deletion, cell growth assay) PMID:37787768
- rpl502: rpl502delta (deletion, cell growth assay) PMID:37787768
- rpm2: rpm2delta (deletion, cell growth assay) PMID:37787768
- rpp201: rpp201delta (deletion, cell growth assay) PMID:37787768
- rpp202: rpp202delta (deletion, cell growth assay) PMID:37787768
- rps1402: rps1402delta (deletion, cell growth assay) PMID:37787768
- rps23: rps23delta (deletion, cell growth assay) PMID:37787768
- rps2302: rps2302delta (deletion, cell growth assay) PMID:37787768
- rps3001: rps3001delta (deletion, cell growth assay) PMID:37787768
- rps3002: rps3002delta (deletion, cell growth assay) PMID:37787768
- rps801: rps801delta (deletion, cell growth assay) PMID:37787768
- rps901: rps901delta (deletion, cell growth assay) PMID:37787768
- rqh1: rqh1delta (deletion, cell growth assay) PMID:37787768
- rrf1: rrf1delta (deletion, cell growth assay) PMID:37787768
- rrp2: rrp2delta (deletion, cell growth assay) PMID:37787768
- rsc1: rsc1delta (deletion, cell growth assay) PMID:37787768
- rsc4: rsc4delta (deletion, cell growth assay) PMID:37787768
- rud3: rud3delta (deletion, cell growth assay) PMID:37787768
- rxt2 (Clr6 and Rpd3L histone deacetylase complex subunit Rxt2): rxt2delta (deletion, cell growth assay) PMID:37787768
- sbh1: sbh1delta (deletion, cell growth assay) PMID:37787768
- sck1: sck1delta (deletion, cell growth assay) PMID:37787768
- scn3: scn3delta (deletion, cell growth assay) PMID:37787768
- sdg1 (acetylase Sdg1): sdg1delta (deletion, cell growth assay) PMID:37787768
- sdh1: sdh1delta (deletion, cell growth assay) PMID:37787768
- sdh2 (succinate dehydrogenase iron-sulfur subunit protein): sdh2delta (deletion, cell growth assay) PMID:37787768
- sdh3: sdh3delta (deletion, cell growth assay) PMID:37787768
- sdh8: sdh8delta (deletion, cell growth assay) PMID:37787768
- sdo1: sdo1delta (deletion, cell growth assay) PMID:37787768
- sds23: sds23delta (deletion, cell growth assay) PMID:19371376
- sec6102: ssh1delta (deletion, cell growth assay) PMID:37787768
- sec65: sec65delta (deletion, cell growth assay) PMID:37787768
- set3: set3delta (deletion, cell growth assay) PMID:37787768
- sfp1 (transcription factor Sfp1): sfp1delta (deletion, cell growth assay) PMID:37787768
- sft2: sft2delta (deletion, cell growth assay) PMID:37787768
- shm1: shm1delta (deletion, cell growth assay) PMID:37787768
- shy1: shy1delta (deletion, cell growth assay) PMID:37787768
- ski2: ski2delta (deletion, cell growth assay) PMID:37787768
- ski3: ski3delta (deletion, cell growth assay) PMID:37787768
- sno1: sno1delta (deletion, cell growth assay) PMID:37787768
- snt1 (Set3 complex SANT/Myb domain subunit Snt1): snt1delta (deletion, cell growth assay) PMID:37787768
- snz1: snz1delta (deletion, cell growth assay) PMID:37787768
- sod22: sod22delta (deletion, cell growth assay) PMID:37787768
- spe2: spe2delta (deletion, cell growth assay) PMID:37787768
- spl1: spl1-1 (nucleotide_mutation, Not assayed or wild type, cell growth assay) PMID:19636559
- spn3: spn3delta (deletion, cell growth assay) PMID:37787768
- spo20: spo20delta (deletion, cell growth assay) PMID:37787768
- spo4: spo4delta (deletion, cell growth assay) PMID:37787768
- SPOM_SPAC10F6.14C: SPAC10F6.14cdelta (deletion, cell growth assay) PMID:37787768
- SPOM_SPAC11D3.14C: oxp2delta (deletion, cell growth assay) PMID:37787768
- SPOM_SPAC11E3.14: SPAC11E3.14delta (deletion, cell growth assay) PMID:37787768
- SPOM_SPAC1296.01C: SPAC1296.01cdelta (deletion, cell growth assay) PMID:37787768
- SPOM_SPAC16A10.03C: SPAC16A10.03cdelta (deletion, cell growth assay) PMID:37787768
- SPOM_SPAC16E8.17C: sca1delta (deletion, cell growth assay) PMID:37787768
- SPOM_SPAC186.07C: SPAC186.07cdelta (deletion, cell growth assay) PMID:37787768
- SPOM_SPAC1F12.10C: SPAC1F12.10cdelta (deletion, cell growth assay) PMID:37787768
- SPOM_SPAC27D7.11C: SPAC27D7.11cdelta (deletion, cell growth assay) PMID:37787768
- SPOM_SPAC27E2.12: SPAC27E2.12delta (deletion, cell growth assay) PMID:37787768
- SPOM_SPAC2H10.01: SPAC2H10.01delta (deletion, cell growth assay) PMID:37787768
- SPOM_SPAC30D11.02C: SPAC30D11.02cdelta (deletion, cell growth assay) PMID:37787768
- SPOM_SPAC31G5.21: SPAC31G5.21delta (deletion, cell growth assay) PMID:37787768
- SPOM_SPAC3A12.08 (uncharacterized protein): SPAC3A12.08delta (deletion, cell growth assay) PMID:37787768
- SPOM_SPAC4A8.14: SPAC4A8.14delta (deletion, cell growth assay) PMID:37787768
- SPOM_SPAC4G8.04: SPAC4G8.04delta (deletion, cell growth assay) PMID:37787768
- SPOM_SPAC4G8.08: mrs4delta (deletion, cell growth assay) PMID:37787768
- SPOM_SPAC4G9.19: SPAC4G9.19delta (deletion, cell growth assay) PMID:37787768
- SPOM_SPAC4H3.03C: SPAC4H3.03cdelta (deletion, cell growth assay) PMID:37787768
- SPOM_SPAC824.03C: SPAC824.03cdelta (deletion, cell growth assay) PMID:37787768
- SPOM_SPAC869.04: SPAC869.04delta (deletion, cell growth assay) PMID:37787768
- SPOM_SPAC926.02: SPAC926.02delta (deletion, cell growth assay) PMID:37787768
- SPOM_SPAC9E9.15: SPAC9E9.15delta (deletion, cell growth assay) PMID:37787768
- SPOM_SPAP27G11.14C: SPAP27G11.14cdelta (deletion, cell growth assay) PMID:37787768
- SPOM_SPAPB1A10.13 (uncharacterized protein): SPAPB1A10.13delta (deletion, cell growth assay) PMID:37787768
- SPOM_SPAPB1A11.02: SPAPB1A11.02delta (deletion, cell growth assay) PMID:37787768
- SPOM_SPBC12C2.01C: SPBC12C2.01cdelta (deletion, cell growth assay) PMID:37787768
- SPOM_SPBC1604.04: SPBC1604.04delta (deletion, cell growth assay) PMID:37787768
- SPOM_SPBC16G5.07C (prohibitin): sto1delta (deletion, cell growth assay) PMID:37787768
- SPOM_SPBC1703.13C: mir1delta (deletion, cell growth assay) PMID:37787768
- SPOM_SPBC1773.13: SPBC1773.13delta (deletion, cell growth assay) PMID:37787768
- SPOM_SPBC17A3.05C: SPBC17A3.05cdelta (deletion, cell growth assay) PMID:37787768
- SPOM_SPBC17A3.06: SPBC17A3.06delta (deletion, cell growth assay) PMID:37787768
- SPOM_SPBC17G9.12C: SPBC17G9.12cdelta (deletion, cell growth assay) PMID:37787768
- SPOM_SPBC18E5.08: SPBC18E5.08delta (deletion, cell growth assay) PMID:37787768
- SPOM_SPBC18E5.09C: SPBC18E5.09cdelta (deletion, cell growth assay) PMID:37787768
- SPOM_SPBC18E5.10: SPBC18E5.10delta (deletion, cell growth assay) PMID:37787768
- SPOM_SPBC18E5.14C: SPBC18E5.14cdelta (deletion, cell growth assay) PMID:37787768
- SPOM_SPBC19C7.04C: gsr1delta (deletion, cell growth assay) PMID:37787768
- SPOM_SPBC21B10.15: SPBC21B10.15delta (deletion, cell growth assay) PMID:37787768
- SPOM_SPBC23G7.13C (urea transporter): SPBC23G7.13cdelta (deletion, cell growth assay) PMID:37787768
- SPOM_SPBC23G7.14: SPBC23G7.14delta (deletion, cell growth assay) PMID:37787768
- SPOM_SPBC27B12.07: SPBC27B12.07delta (deletion, cell growth assay) PMID:37787768
- SPOM_SPBC365.16: SPBC365.16delta (deletion, cell growth assay) PMID:37787768
- SPOM_SPBC428.15 (Obg-like ATPase): SPBC428.15delta (deletion, cell growth assay) PMID:37787768
- SPOM_SPBC56F2.05C (transcription factor): SPBC56F2.05cdelta (deletion, cell growth assay) PMID:37787768
- SPOM_SPBC577.11: SPBC577.11delta (deletion, cell growth assay) PMID:37787768
- SPOM_SPBC887.08: SPBC887.08delta (deletion, cell growth assay) PMID:37787768
- SPOM_SPBP4H10.14C: SPBP4H10.14cdelta (deletion, cell growth assay) PMID:37787768
- SPOM_SPCC1235.17: SPCC1235.17delta (deletion, cell growth assay) PMID:37787768
- SPOM_SPCC1259.16: SPCC1259.16delta (deletion, cell growth assay) PMID:37787768
- SPOM_SPCC1393.12: SPCC1393.12delta (deletion, cell growth assay) PMID:37787768
- SPOM_SPCC1672.09: SPCC1672.09delta (deletion, cell growth assay) PMID:37787768
- SPOM_SPCC18.02 (transporter): SPCC18.02delta (deletion, cell growth assay) PMID:37787768
- SPOM_SPCC18.10: SPCC18.10delta (deletion, cell growth assay) PMID:37787768
- SPOM_SPCC191.01: SPCC191.01delta (deletion, cell growth assay) PMID:37787768
- SPOM_SPCC330.19C: SPCC330.19cdelta (deletion, cell growth assay) PMID:37787768
- SPOM_SPCC417.11C: SPCC417.11cdelta (deletion, cell growth assay) PMID:37787768
- SPOM_SPCC569.01C: SPCC569.01cdelta (deletion, cell growth assay) PMID:37787768
- SPOM_SPCC569.02C: SPCC569.02cdelta (deletion, cell growth assay) PMID:37787768
- SPOM_SPCC569.03: SPCC569.03delta (deletion, cell growth assay) PMID:37787768
- SPOM_SPCC757.13: SPCC757.13delta (deletion, cell growth assay) PMID:37787768
- SPOM_SPCC794.06: SPCC794.06delta (deletion, cell growth assay) PMID:37787768
- SPOM_SPCC895.08C: SPCC895.08cdelta (deletion, cell growth assay) PMID:37787768
- spp27 (RNA polymerase I upstream activation factor complex subunit Spp27): spp27delta (deletion, cell growth assay) PMID:37787768
- spt2: spt2delta (deletion, cell growth assay) PMID:37787768
- spt6 (transcription elongation factor Spt6): spt6delta (deletion, cell growth assay) PMID:37787768
- srb11: srb11delta (deletion, cell growth assay) PMID:37787768
- srm1: srm1delta (deletion, cell growth assay) PMID:37787768
- srp1: srp1delta (deletion, cell growth assay) PMID:37787768
- srp40: srp40delta (deletion, cell growth assay) PMID:37787768
- ssn6: ssn6delta (deletion, cell growth assay) PMID:37787768
- ssp1: ssp1-VEV431AAA,EV437AA (amino_acid_mutation, Not assayed or wild type, cell growth assay) PMID:19371376; ssp1-412 (amino_acid_mutation, Not assayed or wild type, cell growth assay) PMID:19371376; ssp1-511 (partial_amino_acid_deletion, Not assayed or wild type, cell growth assay) PMID:19371376; 3 more
- ssp2: ssp2delta (deletion, cell growth assay) PMID:37787768; ssp2delta (deletion, cell growth assay) PMID:28600551
- ssr4 (SWI/SNF and RSC complex subunit Ssr4): ssr4delta (deletion, cell growth assay) PMID:37787768
- ssu72: ssu72delta (deletion, cell growth assay) PMID:37787768
- stb3 (DNA-binding transcription factor Stb3): stb3delta (deletion, cell growth assay) PMID:37787768
- ste20 (target of rapamycin complex 2 subunit ste20): ste20delta (deletion, cell growth assay) PMID:25411338
- sti1: sti1delta (deletion, cell growth assay) PMID:37787768
- sum2: sum2delta (deletion, cell growth assay) PMID:24815688
- svf1: svf1delta (deletion, cell growth assay) PMID:37787768
- swi1: swi1delta (deletion, cell growth assay) PMID:37787768
- tac1: tac1delta (deletion, cell growth assay) PMID:37787768
- tah18: tah18delta (deletion, cell growth assay) PMID:37787768
- tal1: tal1delta (deletion, cell growth assay) PMID:37787768
- tcb1 (tricalbin, C2 domain protein (phospholipid binding) ER-plasma membrane tethering protein Tcb1): tcb1delta (deletion, cell growth assay) PMID:37787768
- tdh1 (glyceraldehyde-3-phosphate dehydrogenase Tdh1): tdh1delta (deletion, cell growth assay) PMID:37787768
- tgp1: tgp1delta (deletion, cell growth assay) PMID:37787768
- thi4: thi4delta (deletion, cell growth assay) PMID:37787768
- tho4: tho4delta (deletion, cell growth assay) PMID:37787768
- tif452: tif452delta (deletion, cell growth assay) PMID:37787768
- tim11 (F0-ATPase subunit E): tim11delta (deletion, cell growth assay) PMID:37787768
- tit1: tit1delta (deletion, cell growth assay) PMID:37787768
- tlc4: tlc4delta (deletion, cell growth assay) PMID:37787768
- tma20 (RNA-binding protein Tma20): tma20delta (deletion, cell growth assay) PMID:37787768
- tma22: tma22delta (deletion, cell growth assay) PMID:37787768
- toe1: toe1delta (deletion, cell growth assay) PMID:37787768
- tom6: tom6delta (deletion, cell growth assay) PMID:37787768
- tom7: tom7delta (deletion, cell growth assay) PMID:37787768
- tor1: tor1delta (deletion, cell growth assay) PMID:25411338; tor1delta (deletion, cell growth assay) PMID:25590601
- tpp1: tpp1delta (deletion, cell growth assay) PMID:37787768
- tps2: tps2delta (deletion, cell growth assay) PMID:37787768
- trm112: trm112delta (deletion, cell growth assay) PMID:37787768
- trt1: trt1delta (deletion, cell growth assay) PMID:11029034
- trx2: trx2delta (deletion, cell growth assay) PMID:37787768
- trz2: trz2-1 (amino_acid_mutation, Not assayed or wild type, cell growth assay) PMID:33823662
- tts1: tts1delta (deletion, cell growth assay) PMID:37787768
- tup11: tup11delta (deletion, cell growth assay) PMID:37787768
- tvp15: tvp15delta (deletion, cell growth assay) PMID:37787768
- txl1: txl1delta (deletion, cell growth assay) PMID:37787768
- ubc12: ubc12delta (deletion, cell growth assay) PMID:37787768
- ubp16: ubp16delta (deletion, cell growth assay) PMID:37787768
- ubr1: ubr1delta (deletion, cell growth assay) PMID:37787768
- ubr11: ubr11delta (deletion, cell growth assay) PMID:37787768
- ucp6: ucp6delta (deletion, cell growth assay) PMID:37787768
- uge1: uge1delta (deletion, cell growth assay) PMID:37787768
- ups2: ups2delta (deletion, cell growth assay) PMID:37787768
- ura1: ura1delta (deletion, cell growth assay) PMID:37787768
- ura5: ura5delta (deletion, cell growth assay) PMID:37787768
- uri1: uri1delta (deletion, cell growth assay) PMID:37787768
- utp20: utp20delta (deletion, cell growth assay) PMID:37787768
- vps3: vps3delta (deletion, cell growth assay) PMID:37787768
- vps35: vps35delta (deletion, cell growth assay) PMID:37787768
- vps36: vps36delta (deletion, cell growth assay) PMID:37787768
- vps66: vps66delta (deletion, cell growth assay) PMID:37787768
- vrs2: vrs2-642 (partial_amino_acid_deletion, Not assayed or wild type, cell growth assay) PMID:33823662
- wat1: pop3-ts (unknown, Not assayed or wild type, cell growth assay) PMID:25411338
- wbp4 (WW domain-binding protein 4): wbp4delta (deletion, cell growth assay) PMID:37787768
- wdr7: wdr7delta (deletion, cell growth assay) PMID:37787768
- wee1: wee1delta (deletion, cell growth assay) PMID:24815688
- whi2: whi2delta (deletion, cell growth assay) PMID:37787768
- win1: win1delta (deletion, cell growth assay) PMID:37787768
- wos2: wos2delta (deletion, cell growth assay) PMID:37787768
- wsc1: wsc1delta (deletion, cell growth assay) PMID:37787768
- wsp1: wsp1delta (deletion, cell growth assay) PMID:37787768
- yar1: yar1delta (deletion, cell growth assay) PMID:37787768
- ymc1: ymc1delta (deletion, cell growth assay) PMID:37787768
- yme1: yme1delta (deletion, cell growth assay) PMID:37787768
- yta12: yta12delta (deletion, cell growth assay) PMID:37787768
- yta4: yta4delta (deletion, cell growth assay) PMID:37787768
- zip1: zip1delta (deletion, cell growth assay) PMID:37787768
